Organism: Candida parapsilosis CDC317
Source: Gene Ontology annotations
Aspect: biological process
Evidence codes: IEA electronic annotation

Genes annotated directly (1):
- CLB2 (B-type cyclin): acts upstream of or within, IEA

Further genes annotated to more specific terms (28):
BUB1, CDC28, CDC5, CPAR2_101090, CPAR2_102620, CPAR2_201100, CPAR2_204410, CPAR2_406290, DLH1, HRR25, HTA2, IPL1, MPH1, MPS1, MRE11, MSH3, NUF2, PDS5, PPH21, RAD1, RAD50, RAD51, RAD54, SKP1, SPO11,
TEL1, TOP2, TPD3

GO term: meiotic nuclear division
One of the two nuclear divisions that occur as part of the meiotic cell cycle.
Identifier: GO:0140013
Synonyms: meiosis
Parent terms: is a nuclear division; is a meiotic cell cycle process
Child terms with annotated genes: meiosis I (25); meiosis II (1); meiotic chromosome segregation (12)
